Set: b-lymphoblast
Species: Homo sapiens
Database: Harmonizome dataset TISSUES Experimental Tissue Protein Expression Evidence Scores
Set type: tissue
Association: protein-tissue associations by integrating evidence from experimental studies
Measurement: association by data aggregation

Genes (206):
TMSB4XP8 TMSB4X SNX22 RPL36A ARHGDIB NUCLEOLIN TMA7 SRSF3 SRSF1 PSMA6 LAPTM5 LDHA SNRPG EEF2 COX7B COX6B1 EIF4A1 RPS18 RPS19 RPS14 RPS15 RPS16 RPS11 RPS13 POMP
RPL41 NPM1 RPLP1 RPLP2 HMGA1 PGAM1 RPL27A CCT5 CCT4 CCT3 CORO1A IARS1 RPL30 RPLP0 NUP210L QARS RPS15A SNRPEP2 UQCRFS1 PGAM4 PCLAF SLC25A3 SRP14 MDH1 NME2
PHB2 RPL32 PARK7 RPL10A SLC25A5 SLC25A6 HSPA8 HSPA5 HSP90AA1 RPS27A NOB1 CYCS TUBA4A UBE2E1 USP48 RPS7 RPS6 TPT1 SRGN RPL23 RPL27 RPL24 RPL28 RPS8 RPS9
RPS3 RPS5 COX8A ARPC2 RPL18 RPL11 RPL17 RPL15 RPL14 HLA-DRA RPS26P6 HSP90AB1 CD48 CCNG1 RPL19 MORF4L2 PLEKHA7 NFKBIA CS CCR7 PSME2 ATP5PB TRIR NDUFAB1 HNRNPA2B1
FAU MIF VIM RPL35 FTH1 GNG5B SNX32 POU2AF1 COX6A1 RPS29 RPS28 RPS21 RPS23 RPS25 RPS24 CKS2 PGK1 HNRNPK RACK1 NOP53 IGHG1 RPL5 RPL4 RPL6 RPL9
RPL8 OAZ1 GARS1 RPS26 ANP32B SOD1 SNRPD2 COX5A RPL18A RPL17P9 ODC1 ENO1 SH3KBP1 PSMB2 DDIT4 CALM2 PPA1 YBX1 UBA52 RPL37A HLA-DQA2 MKNK2 RAN RRM2 PPIB
CNBP PLAC8 HSPD1 HNRNPAB FBL RPL34 NDUFB4 TXNDC17 RPL37 C1orf35 RBFOX2 RHOA PRDX1 EEF1B2 DDAH2 HNRNPH2 MYL6 ATP5MC3 LGALS1 RPL39 EIF4G2 CD74 HMGN1 NDUFV2 TFRC
KIF23 RPS3A EIF1 ACTR3 PFN1 RPL35A CHCHD2P9 TMSB10 KARS1 GNG5 ATP5F1E ATP5F1B ATP5PO H2AZ1 ATP5F1A H3-5 CLIC1 NAP1L1 DDX5 UBB EIF3F EIF3E EIF3L EIF3K HMGB2
EIF3CL UQCRH LONP1 NONO UBC B2M
